microRNA set: glucosylceramidase activity (GO:0004348)
Species: Mus musculus
Database: miEAA, GO Annotations indirect mature

microRNAs (3):
- mmu-let-7b-5p
- mmu-miR-15a-5p
- mmu-miR-24-3p
